Organism: Homo sapiens
Source: Gene Ontology annotations
Aspect: molecular function
Evidence codes: IDA direct assay; IEA electronic annotation

Genes annotated directly (1):
- GALK2 (galactokinase 2): enables, IDA PMID:16006554; IDA PMID:8798585; IEA

GO term: N-acetylgalactosamine kinase activity
Catalysis of the reaction: ATP + N-acetyl-D-galactosamine = ADP + N-acetyl-alpha-D-galactosamine 1-phosphate.
Identifier: GO:0033858
Parent terms: is a phosphotransferase activity, alcohol group as acceptor; is a carbohydrate kinase activity
